MEF2D (myocyte enhancer factor 2D)
Homo sapiens, ChEA3 tissue library, breast

Content: genes co-expressed with the factor in samples of this tissue

Co-expressed genes (300):
TPCN1 ZFP36L1 BET1L STAT6 CAMTA2 RERE NFIC SELENON DLGAP4 TICAM1 WDTC1 MIDN SORBS3 LENG8 BHLHE40 ZDHHC1 WASF2 SUSD6 SKI ARHGAP1 HDAC7 AP2A2 MKNK2 MLLT6 PTPN23
VAMP2 ZBTB7B CRTC3 EZH1 NISCH KDM6B PIP5K1C PDGFRB C1RL NFATC4 OSBPL5 CIC CBX7 PHF21A ENG PARP3 SRRM2 ZYX R3HDM2 PRR12 FCGRT CALCOCO1 IRAG1 GFOD3P MED12
DCHS1 NCOR2 HDAC5 ZMIZ1 PHF1 TNS2 TBX3 LTBP3 ARAP1 FHIP2B KIAA1217 ZBTB47 LAMB2 SCMH1 KLF2 ATN1 STAT3 H6PD SLC44A4 NR4A1 DUSP1 PLEKHM2 ATF7 ADGRA2 PLEKHO2
INTS3 FYCO1 TMEM8B CSF1R ANGPTL2 STING1 MBD6 RORC SAMD4B KLF13 SERPING1 ARAP3 MYADM AEBP1 CSNK1D COL6A1 B4GALT3 CD93 LTBP4 NUCB1 FOXJ2 MGRN1 DLL4 EGR1 HECTD3
IGSF8 IRF2BP2 MAFK FOSL2 HIC1 FBXW4 PIM3 STAB1 TBKBP1 CCDC97 BICRA LMOD1 CYB5R3 TMEM204 STAT5A PLVAP DCAF8 YY1AP1 ITPKB SPEN FMOD ZSWIM8 PODN BTG2 RAI2
ZFP36 PEA15 MXRA8 PML LZTR1 RAB3IL1 VPS39 CISH SUN2 GHDC ADD1 RAB11B COL6A2 ARHGEF40 UNC5B C1R ARID1A ADCY4 EPAS1 PPARD ABTB1 MNT ARHGEF17 GABBR1 SCAMP4
RUSC2 ARHGEF34P ARHGEF11 PHF12 ENGASE JMJD7-PLA2G4B ARHGEF7 PNPLA2 BCL6B SRCAP BCL3 TMEM184B EMILIN1 TIMP2 AKAP17A MED25 SYVN1 ZNF865 SYNPO ISLR ADAMTS2 MFAP4 GNAI2 RUSF1 SPARCL1
CDH5 SH3PXD2B ZNF384 ARHGAP17 NXF1 SBNO2 BBS1 TNFSF12 APBB1 DUSP8 ZBTB4 ZSCAN18 EFEMP2 FLYWCH1 GLIS2 ABHD14B SRF SH2D3C CTIF ARHGEF2 TMEM259 SIX5 DENND4B ACADVL TESK1
SCAP MMP2 SHC2 TNFRSF14 SNRNP70 SERPINF1 SGSH APOL3 ARHGAP31 KIAA0040 HSPG2 ACVRL1 LRP1 GIMAP6 TMEM198B USP21 CD34 PCED1A NBL1 PRMT2IP FRY ADGRL4 SP2 LZTS2 EHD2
SLCO2B1 IQSEC1 ATXN2L SLC27A1 CYGB TMEM63A TRAK1 AQP1 ZCCHC24 GRAMD1A JUN SIK1 PKD1P6 MED16 CREBBP PER1 DEDD2 MINK1 RAMP2 TLE5 PKD1 WDR81 NOTCH4 GPATCH8 THBS2
TCF4 NOS3 PECAM1 LIMS2 PTPRB ARHGEF15 CREB3L1 MYO18A ACE NOD1 PER2 USP19 D2HGDH SIRT3 MAP3K6 PLD3 MAP1S RP11-384K6.6 MGAT1 COL15A1 JUNB SCARF1 GLUL AHDC1 RHOB
DCN GAS7 PCDH12 ECE1 RAB11FIP5 SCAF1 DNAJB2 FBRS AC005077.14 CCDC9 SMOC2 FES HSPA12B KMT2B ARHGEF25 ADAM33 SPI1 GIMAP8 DENND2B POLRMT HTRA3 AC255361.1 CLEC14A ACTA2 TOM1
